Gene list: GOBP_RIGHTING_REFLEX
Species: Mus musculus
Database: MSigDB 2026.2.Mm, GO biological process
Description: righting reflex
Exact source: GO:0060013

Members (12):
Aldh1a3, Usp46, Glrb, Gabrb3, Pcdh15, Npsr1, Glra1, Foxp2, Auts2, Afg3l2, Slc1a1, Shank1
